Set: LMTK2
Species: Homo sapiens
Database: Harmonizome dataset PhosphoSitePlus Substrates of Kinases
Description: lemur tyrosine kinase 2. The protein encoded by this gene belongs to the protein kinase superfamily and the protein tyrosine kinase family. It contains N-terminal transmembrane helices and a long C-terminal cytoplasmic tail with serine/threonine/tyrosine kinase activity. This protein interacts with several other proteins, such as Inhibitor-2 (Inh2), protein phosphatase-1 (PP1C), p35, and myosin VI. It phosporylates other proteins, and is itself also phosporylated when interacting with cyclin-dependent kinase 5 (cdk5)/p35 complex. This protein involves in nerve growth factor (NGF)-TrkA signalling, and also plays a critical role in endosomal membrane trafficking. Mouse studies suggested an essential role of this protein in spermatogenesis. [provided by RefSeq, Oct 2009] (NCBI Entrez Gene Database, 22853)
Link: http://www.ncbi.nlm.nih.gov/gene/22853
Set type: kinase
Association: substrate-kinase associations from low-throughput or high-throughput phosphoproteomics data
Measurement: association by data aggregation

Genes (3):
- PPP1CA (protein phosphatase 1 catalytic subunit alpha)
- CFTR (CF transmembrane conductance regulator)
- PYGB (glycogen phosphorylase B)
